Organism: Mus musculus
Source: miEAA, GO Annotations indirect mature

microRNAs (4):
- mmu-miR-590-3p
- mmu-miR-7a-5p
- mmu-miR-709
- mmu-miR-129-5p

microRNA set: NAD+-protein-glutamate ADP-ribosyltransferase activity (GO:0140807)
